# usp2

Organism: Homo sapiens
Source: Harmonizome dataset GeneRIF Biological Term Annotations
Set type: biological term
Association: gene-biological term associations from literature-supported statements describing functions of genes
Measurement: association by literature curation

ubiquitin specific peptidase 2. This gene encodes a member of the family of de-ubiquitinating enzymes, which belongs to the peptidase C19 superfamily. The encoded protein is a ubiquitin-specific protease which is required for TNF-alpha (tumor necrosis factor alpha) -induced NF-kB (nuclear factor kB) signaling. This protein deubiquitinates polyubiquitinated target proteins such as fatty acid synthase, murine double minute 2 (MDM2), MDM4/MDMX and cyclin D1. MDM2 and MDM4 are negative regulators of the p53 tumor suppressor and cyclin D1 is required for cell cycle G1/S transition. Multiple alternatively spliced transcript variants encoding different isoforms have been identified. [provided by RefSeq, Aug 2011] (NCBI Entrez Gene Database, 9099)

Genes (5):
CCND1, USP2, RIPK1, AIFM1, STUB1
